Set: CHD1 (part 3 of 4)
Species: Homo sapiens
Database: Harmonizome dataset ENCODE Transcription Factor Targets
Description: chromodomain helicase DNA binding protein 1. The CHD family of proteins is characterized by the presence of chromo (chromatin organization modifier) domains and SNF2-related helicase/ATPase domains. CHD genes alter gene expression possibly by modification of chromatin structure thus altering access of the transcriptional apparatus to its chromosomal DNA template. [provided by RefSeq, Jul 2008] (NCBI Entrez Gene Database, 1105)
Link: http://www.ncbi.nlm.nih.gov/gene/1105
Set type: transcription factor
Association: target gene-transcription factor associations by binding of transcription factor near transcription start site of gene
Measurement: transcription factor DNA-binding by ChIP-seq

Genes, continued:
GTF2A1 GTF2A2 GTF2B GTF2E1 GTF2E2 GTF2F1 GTF2F2 GTF2H1 GTF2H2C GTF2H2C_2 GTF2H3 GTF2H5 GTF2I GTF2IRD1 GTF3A GTF3C1 GTF3C2 GTF3C3 GTF3C4 GTF3C5 GTF3C6 GTPBP1 GTPBP10 GTPBP2 GTPBP3
GTPBP4 GTPBP6 GTPBP8 GTSE1 GTSE1-DT GTSF1 GTSF1L GUCA1B GUCA2B GUCD1 GUCY1A1 GUCY1A2 GUCY1B1 GUCY2D GUCY2EP GUCY2F GUF1 GUK1 GULP1 GUSB GUSBP11 GUSBP2 GUSBP4 GUSBP5 GVINP1
GXYLT1 GXYLT2 GYG1 GYG2P1 GYPA GYPB GYPC GYPE GYS1 GZF1 GZMA GZMB GZMM H1-0 H1-1 H1-10 H1-10-AS1 H1-2 H1-3 H1-4 H1-5 H1-6 H1-9P H19 H2AC11
H2AC12 H2AC13 H2AC14 H2AC15 H2AC16 H2AC17 H2AC18 H2AC19 H2AC20 H2AC21 H2AC25 H2AC2P H2AC4 H2AC6 H2AC7 H2AC8 H2AJ H2AX H2AZ1 H2AZ2 H2BC10 H2BC11 H2BC12 H2BC13 H2BC14
H2BC15 H2BC17 H2BC18 H2BC20P H2BC21 H2BC26 H2BC3 H2BC4 H2BC5 H2BC6 H2BC7 H2BC8 H2BC9 H2BP2 H2BW2 H3-3A H3-3B H3-4 H3C1 H3C10 H3C11 H3C12 H3C13 H3C2 H3C3
H3C4 H3C6 H3C7 H3C8 H3P6 H4C1 H4C11 H4C12 H4C13 H4C14 H4C16 H4C2 H4C3 H4C4 H4C5 H4C6 H4C7 H4C8 H4C9 H6PD HAAO HABP4 HACD1 HACD2 HACD3
HACD4 HACE1 HACL1 HACL2 HADH HADHA HADHB HAGH HAGHL HAL HAMP HAND1 HAND2 HAND2-AS1 HAP1 HAPLN1 HAPLN2 HAPLN3 HAPLN4 HAPSTR1 HAR1A HAR1B HARBI1 HARS1 HARS2
HAS2 HAS2-AS1 HAS3 HASPIN HAT1 HAUS1 HAUS2 HAUS3 HAUS4 HAUS5 HAUS6 HAUS7 HAUS8 HAVCR1 HAVCR2 HAX1 HBA1 HBB HBD HBEGF HBM HBP1 HBQ1 HBS1L HBZ
HCAR1 HCCS HCFC1 HCFC1R1 HCFC2 HCG11 HCG18 HCG25 HCG4 HCK HCLS1 HCN1 HCN2 HCN3 HCRT HCRTR1 HCRTR2 HCST HDAC1 HDAC10 HDAC11 HDAC2 HDAC3 HDAC4 HDAC5
HDAC6 HDAC7 HDAC8 HDAC9 HDC HDDC2 HDDC3 HDGF HDGFL2 HDGFL3 HDHD2 HDHD3 HDHD5 HDHD5-AS1 HDIP1 HDLBP HEATR1 HEATR3 HEATR5A HEATR5B HEATR6 HEBP1 HEBP2 HECA HECTD1
HECTD2 HECTD3 HECTD4 HECW1 HECW2 HEG1 HELB HELLS HELQ HELT HELZ HELZ2 HEMGN HEMK1 HEMK2 HENMT1 HEPH HEPHL1 HEPN1 HERC1 HERC3 HERC4 HERC5 HERC6 HERPUD1
HERPUD2 HES1 HES2 HES3 HES4 HES5 HES6 HES7 HESX1 HEXA HEXA-AS1 HEXB HEXD HEXIM1 HEXIM2 HEY1 HEY2 HEYL HFE HFM1 HGD HGS HGSNAT HHAT HHATL
HHEX HHIP HHIPL1 HHIPL2 HIBADH HIBCH HIC1 HID1 HIF1A HIF1A-AS2 HIF1AN HIF3A HIGD1A HIGD1C HIGD2A HIGD2B HIKESHI HILPDA HINFP HINT1 HINT2 HINT3 HIP1 HIP1R HIPK1
HIPK2 HIPK3 HIPK4 HIRA HIRIP3 HIVEP1 HIVEP2 HIVEP3 HJURP HJV HK2 HK3 HKDC1 HLA-A HLA-DQA1 HLA-DQB1 HLA-DRB5 HLA-E HLA-G HLA-H HLA-L HLCS HLF HLTF HLX
HM13 HMBOX1 HMBS HMCES HMCN1 HMG20A HMG20B HMGA1 HMGA2 HMGB1 HMGB2 HMGB3 HMGCL HMGCLL1 HMGCR HMGCS1 HMGCS2 HMGN1 HMGN2 HMGN2P46 HMGN3 HMGN4 HMGN5 HMGXB3 HMGXB4
HMHB1 HMMR HMOX1 HMOX2 HMSD HMX2 HMX3 HNF1A-AS1 HNF1B HNMT HNRNPA0 HNRNPA1 HNRNPA1L2 HNRNPA1P10 HNRNPA2B1 HNRNPA3 HNRNPA3P1 HNRNPAB HNRNPC HNRNPD HNRNPDL HNRNPF HNRNPH1 HNRNPH2 HNRNPH3
HNRNPK HNRNPKP3 HNRNPL HNRNPLL HNRNPM HNRNPR HNRNPU HNRNPUL1 HNRNPUL2 HNRNPUL2-BSCL2 HOATZ HOMER1 HOMER2 HOMER3 HOMEZ HOOK1 HOOK2 HOOK3 HOPX HORMAD2 HOTAIR HOTAIRM1 HOXA1 HOXA10 HOXA10-HOXA9
HOXA2 HOXA4 HOXA5 HOXB13 HOXB2 HOXB3 HOXB4 HOXB5 HOXB6 HOXB7 HOXB8 HOXB9 HOXC10 HOXC11 HOXC12 HOXC13 HOXC4 HOXC5 HOXC6 HOXC9 HOXD10 HOXD11 HOXD12 HOXD3 HOXD4
HOXD8 HP1BP3 HPCA HPCAL1 HPD HPDL HPF1 HPGD HPGDS HPN HPRT1 HPS1 HPS3 HPS4 HPS5 HPS6 HPSE HPSE2 HPX HR HRAS HRC HRCT1 HRG HRH1
HRH2 HRH3 HRK HROB HS1BP3 HS2ST1 HS3ST1 HS3ST2 HS3ST3A1 HS3ST3B1 HS3ST4 HS3ST6 HS6ST1 HS6ST2 HS6ST3 HSBP1 HSBP1L1 HSCB HSD11B1L HSD11B2 HSD17B1 HSD17B10 HSD17B11 HSD17B12 HSD17B13
HSD17B14 HSD17B2 HSD17B4 HSD17B7 HSD17B8 HSD3B7 HSD52 HSDL1 HSDL2 HSF1 HSF2 HSF2BP HSF4 HSFY1P1 HSP90AA1 HSP90AB1 HSP90AB4P HSP90B1 HSP90B3P HSPA12A HSPA12B HSPA13 HSPA14 HSPA1L HSPA2
HSPA4 HSPA4L HSPA5 HSPA6 HSPA7 HSPA8 HSPA9 HSPB1 HSPB2 HSPB2-C11orf52 HSPB3 HSPB6 HSPB8 HSPBAP1 HSPBP1 HSPD1 HSPE1 HSPE1-MOB4 HSPG2 HSPH1 HTATIP2 HTATSF1 HTR1A HTR1B HTR1E
HTR1F HTR2A HTR2B HTR2C HTR3A HTR4 HTR5A HTR6 HTR7 HTR7P1 HTRA1 HTRA2 HTRA3 HTRA4 HTT HTT-AS HUNK HUS1 HUS1B HUWE1 HVCN1 HYAL1 HYAL2 HYAL3 HYCC1
HYCC2 HYDIN HYI HYKK HYMAI HYOU1 HYPK IAH1 IAPP IARS1 IARS2 IBA57 IBTK ICA1 ICA1L ICAM1 ICAM2 ICAM3 ICAM5 ICE1 ICE2 ICMT ICOSLG ID1 ID2
ID3 ID4 IDE IDH1 IDH2 IDH3A IDH3B IDH3G IDI1 IDI2 IDI2-AS1 IDNK IDS IDUA IER2 IER3 IER3IP1 IER5 IER5L IFFO1 IFFO2 IFI16 IFI27 IFI27L1 IFI27L2
IFI30 IFI35 IFI44 IFI44L IFI6 IFIH1 IFIT1 IFIT2 IFIT3 IFIT5 IFITM1 IFITM10 IFITM2 IFITM3 IFITM5 IFNAR1 IFNAR2 IFNB1 IFNGR1 IFNGR2 IFNL2 IFNLR1 IFRD1 IFRD2 IFT122
IFT140 IFT172 IFT20 IFT22 IFT25 IFT27 IFT38 IFT43 IFT46 IFT52 IFT57 IFT74 IFT80 IFT81 IFT88 IFTAP IGBP1 IGDCC3 IGDCC4 IGF1 IGF1R IGF2-AS IGF2BP1 IGF2BP2 IGF2BP2-AS1
IGF2BP3 IGF2R IGFBP1 IGFBP2 IGFBP3 IGFBP4 IGFBP5 IGFBP6 IGFBP7 IGFBPL1 IGFLR1 IGFN1 IGHMBP2 IGIP IGLON5 IGSF1 IGSF21 IGSF22 IGSF3 IGSF8 IGSF9 IGSF9B IHH IK IKBIP
IKBKB IKBKE IKBKG IKZF1 IKZF2 IKZF3 IKZF4 IKZF5 IL10RA IL10RB IL11 IL11RA IL12A IL12B IL12RB1 IL12RB2 IL13 IL13RA1 IL13RA2 IL15 IL15RA IL17A IL17C IL17D IL17RA
IL17RB IL17RC IL17RD IL17RE IL17REL IL18BP IL18R1 IL18RAP IL19 IL1A IL1B IL1RAP IL1RAPL1 IL1RAPL2 IL1RN IL2 IL20 IL20RA IL21 IL21R IL22RA1 IL22RA2 IL23A IL23R IL24
IL25 IL27 IL27RA IL2RA IL2RB IL2RG IL33 IL36R IL36RN IL38 IL3RA IL4 IL40 IL4I1 IL4R IL5RA IL6 IL6R IL6ST IL7 IL9R ILDR1 ILDR2 ILF2 ILF3
ILK ILKAP ILRUN IMMP1L IMMP2L IMMT IMP3 IMP4 IMPA1 IMPA2 IMPACT IMPDH1 IMPDH2 INA INAFM1 INAVA INCA1 INCENP INE1 INE2 INF2 ING1 ING2 ING3 ING4
ING5 INHA INHBB INHBE INIP INKA1 INKA2 INMT INMT-MINDY4 INO80 INO80B INO80B-WBP1 INO80C INO80D INO80E INPP1 INPP4A INPP4B INPP5A INPP5B INPP5D INPP5E INPP5F INPP5J INPP5K
INPPL1 INSIG1 INSIG2 INSL4 INSM1 INSM2 INSR INSRR INSYN1 INSYN2A INSYN2B INTS1 INTS10 INTS11 INTS12 INTS13 INTS15 INTS2 INTS3 INTS4 INTS5 INTS6 INTS6L INTS7 INTS8
INTS9 INTU INVS IP6K1 IP6K2 IP6K3 IPMK IPO11 IPO13 IPO4 IPO7 IPO8 IPO9 IPPK IQCB1 IQCC IQCE IQCF1 IQCF5 IQCF6 IQCH IQCJ IQCJ-SCHIP1 IQCK IQCN
IQGAP1 IQGAP2 IQGAP3 IQSEC1 IQSEC2 IQSEC3 IQUB IRAG1 IRAG1-AS1 IRAG2 IRAK1 IRAK1BP1 IRAK2 IRAK3 IRAK4 IREB2 IRF1 IRF2 IRF2BP1 IRF2BP2 IRF2BPL IRF3 IRF4 IRF5 IRF6
IRF7 IRF8 IRF9 IRGM IRGQ IRS1 IRS2 IRS4 IRX1 IRX2 IRX2-DT IRX3 IRX4 IRX5 IRX6 ISCA1 ISCA2 ISCU ISG15 ISG20 ISG20L2 ISL1 ISL2 ISLR ISLR2
ISM1 ISM2 ISOC1 ISOC2 IST1 ISX ISY1 ISY1-RAB43 ISYNA1 ITCH ITFG1 ITFG2 ITGA1 ITGA11 ITGA2 ITGA2B ITGA3 ITGA4 ITGA5 ITGA6 ITGA7 ITGA8 ITGA9 ITGAL ITGAV
ITGB1 ITGB1BP1 ITGB1BP2 ITGB2 ITGB3 ITGB3BP ITGB4 ITGB5 ITGB6 ITGB7 ITGB8 ITIH1 ITIH4 ITIH5 ITIH6 ITLN1 ITLN2 ITM2A ITM2B ITM2C ITPA ITPK1 ITPK1-AS1 ITPKA ITPKB
ITPKC ITPR1 ITPR2 ITPR3 ITPRIP ITPRIPL1 ITPRIPL2 ITSN1 ITSN2 IVD IVNS1ABP IWS1 IZUMO1 IZUMO2 IZUMO4 JADE1 JADE2 JADE3 JAG1 JAG2 JAGN1 JAK1 JAK2 JAK3 JAKMIP1
JAKMIP2 JAM2 JAM3 JARID2 JAZF1 JAZF1-AS1 JCAD JCHAIN JDP2 JHY JKAMP JMJD1C JMJD4 JMJD6 JMJD7 JMJD7-PLA2G4B JMJD8 JMY JOSD1 JOSD2 JPH1 JPH2 JPH3 JPH4 JPT1
JPT2 JPX JRK JRKL JSRP1 JTB JUN JUNB JUND JUP KALRN KANK1 KANK2 KANK4 KANSL1 KANSL1L KANSL2 KANSL3 KARS1 KAT14 KAT2B KAT5 KAT6A KAT6B KAT7
KAT8 KATNA1 KATNAL1 KATNAL2 KATNB1 KATNBL1 KATNIP KAZALD1 KAZN KBTBD11 KBTBD13 KBTBD2 KBTBD3 KBTBD4 KBTBD6 KBTBD7 KBTBD8 KC6 KCMF1 KCNA1 KCNA3 KCNA4 KCNA5 KCNA6 KCNA7
KCNAB1 KCNAB2 KCNB1 KCNB2 KCNC1 KCNC2 KCNC3 KCNC4 KCND1 KCND2 KCND3 KCNE1 KCNE2 KCNE3 KCNE4 KCNE5 KCNF1 KCNG1 KCNG3 KCNG4 KCNH1 KCNH3 KCNH4 KCNH5 KCNH6
KCNH7 KCNH8 KCNIP2 KCNIP4 KCNIP4-IT1 KCNJ10 KCNJ11 KCNJ12 KCNJ14 KCNJ18 KCNJ2 KCNJ3 KCNJ4 KCNJ5 KCNJ6 KCNJ8 KCNJ9 KCNK1 KCNK12 KCNK13 KCNK15 KCNK17 KCNK3 KCNK4 KCNK5
KCNK6 KCNK9 KCNMA1 KCNMB1 KCNMB2 KCNMB3 KCNMB4 KCNN1 KCNN2 KCNN4 KCNQ1 KCNQ1DN KCNQ1OT1 KCNQ2 KCNQ3 KCNQ4 KCNQ5 KCNRG KCNS2 KCNS3 KCNT1 KCNT2 KCNV1 KCP KCTD1
KCTD10 KCTD11 KCTD12 KCTD13 KCTD14 KCTD15 KCTD16 KCTD17 KCTD18 KCTD19 KCTD2 KCTD20 KCTD21 KCTD3 KCTD4 KCTD5 KCTD6 KCTD7 KCTD8 KCTD9 KDELR1 KDELR2 KDELR3 KDF1 KDM1A
KDM1B KDM2A KDM2B KDM3A KDM3B KDM4A KDM4B KDM4C KDM4D KDM4E KDM5A KDM5B KDM5C KDM5D KDM6A KDM6B KDM7A KDM8 KDR KDSR KEAP1 KGD4 KHDC1 KHDC4 KHDRBS1
KHDRBS2 KHDRBS3 KHK KHNYN KHSRP KIAA0040 KIAA0232 KIAA0319 KIAA0319L KIAA0408 KIAA0513 KIAA0586 KIAA0753 KIAA0825 KIAA0930 KIAA1143 KIAA1191 KIAA1217 KIAA1328 KIAA1549 KIAA1549L KIAA1586 KIAA1614 KIAA1755 KIAA1958
KIAA2013 KICS2 KIDINS220 KIF11 KIF12 KIF13A KIF13B KIF14 KIF15 KIF16B KIF17 KIF18A KIF18B KIF1A KIF1B KIF1C KIF20A KIF20B KIF21A KIF21B KIF22 KIF23 KIF24 KIF26A KIF26B
KIF27 KIF2A KIF2B KIF2C KIF3A KIF3B KIF3C KIF4A KIF5A KIF5B KIF5C KIF7 KIF9 KIFAP3 KIFBP KIFC2 KIFC3 KIN KIRREL1 KIRREL2 KIRREL3 KIRREL3-AS3 KISS1 KISS1R KIT
KITLG KIZ KL KLC1 KLC2 KLC3 KLC4 KLF1 KLF10 KLF11 KLF12 KLF13 KLF14 KLF15 KLF16 KLF2 KLF3 KLF4 KLF5 KLF6 KLF7 KLF8 KLF9 KLHDC1 KLHDC10
KLHDC2 KLHDC3 KLHDC4 KLHDC7B KLHDC8B KLHDC9 KLHL1 KLHL10 KLHL11 KLHL12 KLHL13 KLHL14 KLHL15 KLHL17 KLHL18 KLHL2 KLHL20 KLHL21 KLHL22 KLHL23 KLHL24 KLHL25 KLHL26 KLHL27 KLHL28
KLHL29 KLHL3 KLHL31 KLHL32 KLHL33 KLHL35 KLHL36 KLHL4 KLHL40 KLHL41 KLHL42 KLHL5 KLHL6 KLHL7 KLHL8 KLHL9 KLK1 KLK13 KLK14 KLK15 KLK3 KLK8 KLKB1 KLKP1 KLLN
KLRA1P KLRD1 KLRG2 KMO KMT2A KMT2B KMT2C KMT2D KMT2E KNCN KNDC1 KNG1 KNL1 KNOP1 KNSTRN KNTC1 KPNA1 KPNA2 KPNA3 KPNA4 KPNA5 KPNA6 KPNA7 KPNB1 KPTN
KRABD2 KRABD3 KRABD4 KRAS KRCC1 KREMEN1 KREMEN2 KRI1 KRIT1 KRR1 KRT1 KRT13 KRT18 KRT19 KRT19P2 KRT2 KRT222 KRT3 KRT37 KRT42P KRT7 KRT73 KRT74 KRT75 KRT76
KRT79 KRT8 KRT83 KRTAP1-3 KRTAP10-12 KRTAP10-3 KRTAP10-4 KRTAP10-5 KRTAP10-6 KRTAP10-7 KRTAP10-8 KRTAP12-3 KRTAP12-4 KRTAP13-2 KRTAP13-4 KRTAP19-1 KRTAP19-3 KRTAP19-7 KRTAP2-2 KRTAP20-1 KRTAP20-4 KRTAP21-2 KRTAP22-2 KRTAP24-1 KRTAP26-1
KRTAP3-1 KRTAP5-2 KRTAP5-5 KRTAP5-7 KRTAP5-9 KRTAP6-1 KRTAP6-3 KRTAP7-1 KRTAP9-1 KRTAP9-3 KRTCAP2 KRTCAP3 KSR1 KSR2 KTI12 KTN1 KTN1-AS1 KXD1 KYAT1 KYAT3 KYNU L1CAM L1TD1 L2HGDH L3HYPDH
L3MBTL1 L3MBTL2 L3MBTL3 L3MBTL4 LACC1 LACTB LACTB2 LAD1 LAG3 LAGE3 LAIR1 LALBA LAMA1 LAMA2 LAMA3 LAMA4 LAMA5 LAMB1 LAMB2 LAMB3 LAMB4 LAMC1 LAMC2 LAMC3 LAMP1
LAMP2 LAMP3 LAMP5 LAMTOR1 LAMTOR2 LAMTOR3 LAMTOR4 LAMTOR5 LANCL1 LANCL2 LANCL3 LAP3 LAPTM4A LAPTM4B LAPTM5 LARGE1 LARGE2 LARP1 LARP1B LARP4 LARP4B LARP6 LARP7 LARS1 LARS2
LAS1L LASP1 LAT2 LATS1 LATS2 LAX1 LAYN LBH LBR LBX1 LBX2 LCA5 LCA5L LCAT LCE1F LCE5A LCK LCLAT1 LCMT1 LCMT2 LCN10 LCN12 LCN9 LCOR LCORL
LCP1 LCP2 LCT LCTL LDAH LDB1 LDB2 LDHA LDHAL6B LDHB LDHC LDHD LDLR LDLRAD1 LDLRAD3 LDLRAD4 LDLRAP1 LDOC1 LEAP2 LEF1 LEKR1 LELP1 LEMD2 LEMD3 LENEP
LENG1 LENG8 LENG9 LEO1 LEPR LEPROT LEPROTL1 LETM1 LETM2 LETMD1 LGALS1 LGALS12 LGALS14 LGALS17A LGALS3 LGALS3BP LGALS7B LGALS8-AS1 LGALS9 LGALSL LGI1 LGI2 LGI3 LGI4 LGMN
LGR4 LGR5 LGR6 LHB LHCGR LHFPL1 LHFPL2 LHFPL3 LHFPL4 LHFPL6 LHPP LHX1 LHX2 LHX4 LHX5 LHX6 LHX9 LIAS LIAT1 LIF LIFR LIG1 LIG3 LIG4 LILRA4
LILRA5 LILRB1 LILRB4 LILRB5 LIMA1 LIMCH1 LIMD1 LIMD2 LIMK1 LIMK2 LIMS1 LIN28A LIN28B LIN37 LIN52 LIN54 LIN7A LIN7B LIN7C LIN9 LINC00028 LINC00029 LINC00052 LINC00092 LINC00111
LINC00114 LINC00115 LINC00158 LINC00159 LINC00160 LINC00163 LINC00173 LINC00200 LINC00208 LINC00221 LINC00226 LINC00229 LINC00235 LINC00239 LINC00240 LINC00242 LINC00244 LINC00265 LINC00272 LINC00273 LINC00293 LINC00299 LINC00304 LINC00309 LINC00310
LINC00311 LINC00312 LINC00317 LINC00319 LINC00324 LINC00327 LINC00336 LINC00339 LINC00347 LINC00426 LINC00442 LINC00460 LINC00466 LINC00467 LINC00469 LINC00470 LINC00471 LINC00472 LINC00473 LINC00475 LINC00482 LINC00485 LINC00486 LINC00494 LINC00518
LINC00520 LINC00526 LINC00574 LINC00593 LINC00612 LINC00619 LINC00652 LINC00685 LINC00696 LINC00852 LINC00862 LINC01011 LINC01194 LINC01465 LINC01546 LINC01547 LINC01548 LINC01549 LINC01554 LINC01558 LINC01565 LINC01599 LINC01600 LINC01618 LINC01621
LINC01816 LINC02210 LINC02381 LINC02393 LINC02693 LINC02694 LINC02716 LINC02872 LINC02875 LINC02897 LINC02908 LINC02909 LINC02913 LINC03033 LINC03040 LINC03042 LINC03122 LINGO1 LINGO2 LINS1 LIPA LIPC LIPG LIPJ LIPT1
LIPT2 LITAF LIX1 LIX1L LKAAEAR1 LLGL1 LLGL2 LLPH LMAN1 LMAN2 LMAN2L LMBR1 LMBR1L LMBRD1 LMBRD2 LMCD1 LMF1 LMF2 LMLN LMNA LMNB1 LMNB2 LMNTD1 LMNTD2 LMO1
LMO2 LMO3 LMO4 LMOD1 LMTK2 LMTK3 LMX1A LMX1B LNP1 LNPEP LNPK LNX1 LNX2 LOC100126784 LOC100128076 LOC100128164 LOC100128239 LOC100128288 LOC100128361 LOC100128398 LOC100128531 LOC100129027 LOC100129034 LOC100129083 LOC100129148
LOC100129316 LOC100129361 LOC100129518 LOC100129620 LOC100129917 LOC100129931 LOC100129935 LOC100130093 LOC100130238 LOC100130331 LOC100130417 LOC100130451 LOC100130452 LOC100130673 LOC100130691 LOC100130705 LOC100130872 LOC100130880 LOC100130899 LOC100130950 LOC100130987 LOC100130992 LOC100131047 LOC100131289 LOC100131347
LOC100131496 LOC100131564 LOC100131655 LOC100131691 LOC100132111 LOC100132146 LOC100132215 LOC100132352 LOC100132356 LOC100132781 LOC100132891 LOC100133091 LOC100133286 LOC100133315 LOC100133461 LOC100134368 LOC100134868 LOC100192426 LOC100240735 LOC100268168 LOC100270746 LOC100270804 LOC100271832 LOC100272217 LOC100287010
LOC100287015 LOC100287036 LOC100287042 LOC100287792 LOC100287944 LOC100288069 LOC100288181 LOC100288748 LOC100288842 LOC100288846 LOC100288911 LOC100288974 LOC100289230 LOC100289361 LOC100289495 LOC100289511 LOC100289561 LOC100289650 LOC100294362 LOC100303749 LOC100335030 LOC100379224 LOC100499194 LOC100499484 LOC100499489
LOC100500773 LOC100505549 LOC100505622 LOC100505658 LOC100505666 LOC100505715 LOC100505782 LOC100505795 LOC100506023 LOC100506071 LOC100506083 LOC100506122 LOC100506136 LOC100506178 LOC100506207 LOC100506368 LOC100506384 LOC100506469 LOC100506474 LOC100506548 LOC100506713 LOC100506746 LOC100506801 LOC100506804 LOC100506844
LOC100506990 LOC100507053 LOC100507140 LOC100507156 LOC100507194 LOC100507217 LOC100507250 LOC100507346 LOC100507373 LOC100507377 LOC100507391 LOC100507424 LOC100507462 LOC100507501 LOC100507557 LOC100507564 LOC100507577 LOC100507600 LOC100507634 LOC100630918 LOC100630923 LOC100652768 LOC100652770 LOC102288414 LOC113230
LOC143666 LOC145783 LOC145837 LOC146481 LOC146513 LOC148413 LOC148696 LOC148709 LOC149950 LOC150776 LOC151174 LOC152225 LOC153684 LOC155060 LOC157273 LOC1720 LOC200726 LOC220729 LOC221122 LOC253044 LOC253573 LOC256880 LOC257396 LOC283070 LOC283194
LOC283299 LOC283335 LOC283693 LOC283710 LOC283731 LOC283856 LOC283922 LOC284009 LOC284023 LOC284080 LOC284395 LOC284632 LOC284648 LOC284837 LOC284933 LOC284950 LOC285074 LOC285484 LOC285626 LOC285847 LOC285889 LOC286059 LOC286189 LOC286190 LOC286359
LOC286367 LOC339166 LOC339593 LOC339803 LOC339807 LOC339874 LOC340074 LOC340357 LOC341056 LOC344967 LOC374443 LOC375196 LOC388553 LOC389033 LOC389247 LOC389332 LOC389705 LOC389765 LOC389906 LOC391322 LOC392232 LOC399815 LOC400548 LOC400927 LOC400940
LOC400958 LOC401052 LOC401127 LOC401320 LOC401463 LOC407835 LOC439994 LOC440028 LOC440117 LOC440173 LOC440434 LOC440461 LOC440600 LOC440700 LOC441242 LOC441455 LOC441666 LOC494127 LOC554206 LOC554223 LOC63930 LOC642236 LOC642361 LOC642846 LOC642852
LOC643339 LOC643387 LOC643441 LOC643542 LOC643623 LOC643770 LOC643923 LOC644145 LOC644189 LOC644554 LOC644656 LOC644961 LOC645434 LOC645513 LOC646471 LOC646626 LOC646762 LOC646813 LOC646862 LOC646903 LOC646938 LOC646999 LOC647323 LOC648987 LOC652276
LOC653160 LOC653486 LOC654342 LOC727710 LOC727896 LOC728024 LOC728175 LOC728323 LOC728392 LOC728613 LOC728730 LOC728739 LOC728743 LOC728752 LOC728819 LOC729506 LOC729603 LOC729609 LOC729911 LOC729966 LOC729970 LOC730101 LOC730102 LOC81691 LOC90246
LOC90784 LOC90834 LOC93432 LOC93622 LOH12CR2 LONP1 LONP2 LONRF1 LONRF2 LONRF3 LORICRIN LOX LOXHD1 LOXL1 LOXL2 LOXL3 LOXL4 LPA LPAL2 LPAR1 LPAR2 LPAR3 LPAR4 LPAR5 LPAR6
LPCAT1 LPCAT2 LPCAT3 LPCAT4 LPGAT1 LPIN1 LPIN2 LPIN3 LPL LPP LPP-AS2 LPXN LRAT LRATD1 LRATD2 LRBA LRCH1 LRCH2 LRCH3 LRCH4 LRFN1 LRFN2 LRFN3 LRFN4 LRFN5
LRG1 LRGUK LRIF1 LRIG1 LRIG2 LRIG3 LRIT2 LRMDA LRP1 LRP10 LRP11 LRP12 LRP1B LRP2 LRP2BP LRP3 LRP4 LRP5 LRP6 LRP8 LRPAP1 LRPPRC LRR1 LRRC1 LRRC10B
LRRC14 LRRC14B LRRC17 LRRC18 LRRC19 LRRC20 LRRC23 LRRC24 LRRC25 LRRC26 LRRC27 LRRC28 LRRC3 LRRC32 LRRC34 LRRC36 LRRC37A3 LRRC38 LRRC3B LRRC3C LRRC4 LRRC40 LRRC41 LRRC42 LRRC43
LRRC45 LRRC46 LRRC47 LRRC49 LRRC4C LRRC52 LRRC55 LRRC56 LRRC57 LRRC58 LRRC59 LRRC61 LRRC70 LRRC71 LRRC73 LRRC74A LRRC75A LRRC75B LRRC8A LRRC8B LRRC8C LRRC8C-DT LRRC8D LRRC8E LRRCC1
LRRFIP1 LRRFIP2 LRRIQ1 LRRIQ3 LRRK1 LRRK2 LRRN1 LRRN2 LRRN3 LRRN4 LRRN4CL LRRTM1 LRRTM2 LRRTM3 LRRTM4 LRSAM1 LRTOMT LRWD1 LSAMP LSG1 LSM1 LSM10 LSM11 LSM12 LSM14A
LSM14B LSM3 LSM4 LSM5 LSM6 LSM7 LSMEM1 LSMEM2 LSP1 LSR LSS LTA4H LTAP1 LTB LTB4R2 LTBP1 LTBP2 LTBP3 LTBP4 LTBR LTC4S LTK LTN1 LTO1 LTV1
LUC7L LUC7L2 LUC7L3 LURAP1 LURAP1L LUZP1 LUZP2 LUZP6 LVRN LXN LY6D LY6E LY6E-DT LY6G6C LY6K LY75 LY75-CD302 LY86 LY9 LY96 LYAR LYL1 LYLDT1 LYN LYNX1
LYPD1 LYPD3 LYPD6 LYPD6B LYPLA1 LYPLA2 LYPLAL1 LYRM1 LYRM2 LYRM4 LYRM7 LYRM9 LYSMD1 LYSMD2 LYSMD3 LYSMD4 LYST LYVE1 LYZ LYZL4 LYZL6 LZIC LZTFL1 LZTR1 LZTS2
LZTS3 M1AP M6PR MAB21L1 MAB21L2 MAB21L3 MACC1 MACF1 MACIR MACROD1 MACROD2 MACROH2A1 MACROH2A2 MAD1L1 MAD2L1 MAD2L1BP MAD2L2 MADCAM1 MADD MAEA MAEL MAF MAF1 MAFB MAFF
MAFG MAFG-AS1 MAFK MAGEA12 MAGEB10 MAGEB16 MAGEB18 MAGEB2 MAGEC1 MAGEC2 MAGED1 MAGED2 MAGEE1 MAGEF1 MAGEH1 MAGEL2 MAGI1 MAGI2 MAGI2-AS3 MAGI3 MAGIX MAGOH MAGOHB MAGT1 MAIP1
MAJIN MAK MAK16 MAL2 MALAT1 MALL MALSU1 MALT1 MAMDC2 MAML1 MAML2 MAML3 MAMLD1 MAMSTR MAN1A1 MAN1A2 MAN1B1 MAN1C1 MAN2A1 MAN2A2 MAN2B1 MAN2B2 MAN2C1 MANBA MANBAL
MANEA MANEAL MANF MANSC1 MAOA MAOB MAP10 MAP1A MAP1B MAP1LC3B MAP1LC3B2 MAP1LC3C MAP1S MAP2 MAP2K1 MAP2K2 MAP2K3 MAP2K4 MAP2K5 MAP2K6 MAP2K7 MAP3K1 MAP3K10 MAP3K11 MAP3K12
MAP3K13 MAP3K14 MAP3K15 MAP3K21 MAP3K3 MAP3K4 MAP3K5 MAP3K6 MAP3K7 MAP3K7CL MAP3K8 MAP3K9 MAP4 MAP4K1 MAP4K2 MAP4K3 MAP4K4 MAP4K5 MAP6 MAP6D1 MAP7 MAP7D1 MAP7D2 MAP7D3 MAP9
MAPDA MAPK1 MAPK10 MAPK11 MAPK12 MAPK13 MAPK14 MAPK15 MAPK1IP1L MAPK3 MAPK4 MAPK6 MAPK7 MAPK8 MAPK8IP1 MAPK8IP2 MAPK8IP3 MAPK9 MAPKAP1 MAPKAPK2 MAPKAPK3 MAPKAPK5 MAPKAPK5-AS1 MAPKBP1 MAPRE1
MAPRE2 MAPT MARCHF1 MARCHF11 MARCHF2 MARCHF3 MARCHF4 MARCHF5 MARCHF6 MARCHF7 MARCHF8 MARCHF9 MARCKS MARCKSL1 MARCO MARF1 MARK1 MARK2 MARK2P9 MARK3 MARK4 MARS1 MARS2 MARVELD1 MARVELD2
MARVELD3 MASP1 MASP2 MAST1 MAST2 MAST3 MAST4 MASTL MAT1A MAT2A MAT2B MATCAP1 MATCAP2 MATK MATN1 MATN2 MATN3 MATR3 MAU2 MAVS MAX MAZ MB MB21D2 MBD1
MBD2 MBD3 MBD3L1 MBD4 MBD5 MBD6 MBIP MBLAC1 MBLAC2 MBNL1 MBNL2 MBNL3 MBOAT1 MBOAT2 MBOAT7 MBP MBTD1 MBTPS1 MBTPS2 MC1R MC5R MCAM MCAT MCC MCCC1
MCCC2 MCCD1 MCEE MCF2L MCF2L-AS1 MCF2L2 MCFD2 MCHR2 MCIDAS MCL1 MCM10 MCM2 MCM3 MCM3AP MCM3AP-AS1 MCM4 MCM5 MCM6 MCM7 MCM8 MCM9 MCMBP MCMDC2 MCOLN1 MCOLN2
MCOLN3 MCPH1 MCRIP1 MCRIP2 MCRS1 MCTP1 MCTS1 MCTS2 MCU MCUB MCUR1 MDC1 MDFI MDFIC MDGA1 MDGA2 MDH1 MDH1B MDH2 MDK MDM2 MDM4 MDN1 MDP1 MDS2
ME1 ME2 ME3 MEA1 MEAF6 MECOM MECR MED1 MED10 MED11 MED12 MED12L MED13 MED13L MED14 MED15 MED16 MED17 MED18 MED19 MED20 MED21 MED22 MED23 MED24
MED25 MED26 MED27 MED28 MED29 MED30 MED31 MED4 MED6 MED7 MED8 MED9 MEF2A MEF2B MEF2D MEG3 MEG8 MEGF10 MEGF11 MEGF6 MEGF8 MEGF9 MEIG1 MEIOB MEIOC
